# Typhoid fever

Organism: Homo sapiens
Source: Enrichr library Jensen DISEASES
Set type: genes associated with a disease
Resource: http://diseases.jensenlab.org/

Genes (21):
- HDAC11 (histone deacetylase 11)
- NPL (N-acetylneuraminate pyruvate lyase)
- TLR5 (toll like receptor 5)
- CD4 (CD4 molecule)
- RPA1 (replication protein A1)
- COX8A (cytochrome c oxidase subunit 8A)
- HTRA1 (HtrA serine peptidase 1)
- HLA-E (major histocompatibility complex, class I, E)
- ANKRD49 (ankyrin repeat domain 49)
- CD8A (CD8 subunit alpha)
- SUMF2 (sulfatase modifying factor 2)
- RAB32 (RAB32, member RAS oncogene family)
- CD79A (CD79a molecule)
- DPT (dermatopontin)
- H1-3 (H1.3 linker histone, cluster member)
- SLC11A1 (solute carrier family 11 member 1)
- ARSD (arylsulfatase D)
- CD40LG (CD40 ligand)
- STX12 (syntaxin 12)
- SPI1 (Spi-1 proto-oncogene)
- GALE (UDP-galactose-4-epimerase)
